Organism: Homo sapiens
Source: Gene Ontology annotations
Aspect: biological process
Evidence codes: ISS sequence or structural similarity

Genes annotated directly (1):
- APLNR (apelin receptor): acts upstream of or within, ISS

Further genes annotated to more specific terms (8):
CNTNAP2, ACE, IL1B, TBX5, ACE2, CAV1, IRX3, AGT

GO term: regulation of gap junction assembly
Any process that modulates the frequency, rate or extent of gap junction assembly.
Identifier: GO:1903596
Parent terms: is a regulation of cell junction assembly
Regulates: regulates gap junction assembly
Child terms with annotated genes: negative regulation of gap junction assembly (2); positive regulation of gap junction assembly (6)
